Organism: Homo sapiens
Source: Rat Genome Database disease ontology annotations
Evidence codes: IAGP association of genotype and phenotype

Genes annotated directly (1):
- TOP3A (DNA topoisomerase III alpha): IAGP from ClinVar; IAGP from OMIM; IAGP from ClinVar PMID:25741868; 1 more

Disease: autosomal recessive progressive external ophthalmoplegia with mitochondrial DNA deletions 5
A chronic progressive external ophthalmoplegia that has material basis in homozygous or compound heterozygous mutation in the TOP3A gene on chromosome 17p11.2.
Identifier: DOID:0111524
Synonyms: PEOB5; progressive external ophthalmoplegia, autosomal recessive 5
Parent terms: is a Progressive External Ophthalmoplegia with Mitochondrial DNA Deletions, Autosomal Recessive
